Organism: Homo sapiens
Source: Enrichr library Virus-Host PPI P-HIPSTer 2020
Set type: human proteins that interact, or are predicted to interact, with a virus or viral protein
Resource: http://phipster.org/

Genes (34):
- CUL1 (cullin 1)
- SF3A1 (splicing factor 3a subunit 1)
- SUMO2 (small ubiquitin like modifier 2)
- CDK2 (cyclin dependent kinase 2)
- POU2F1 (POU class 2 homeobox 1)
- EZR (ezrin)
- RB1 (RB transcriptional corepressor 1)
- ACTN4 (actinin alpha 4)
- UBC (ubiquitin C)
- ESR1 (estrogen receptor 1)
- NPM1 (nucleophosmin 1)
- SKP1 (S-phase kinase associated protein 1)
- CTNNB1 (catenin beta 1)
- YWHAQ (tyrosine 3-monooxygenase/tryptophan 5-monooxygenase activation protein theta)
- ATP1B1 (ATPase Na+/K+ transporting subunit beta 1)
- BAG3 (BAG cochaperone 3)
- ATM (ATM serine/threonine kinase)
- CUL3 (cullin 3)
- CD8A (CD8 subunit alpha)
- RAD23B (RAD23 nucleotide excision repair protein B)
- STAT3 (signal transducer and activator of transcription 3)
- MSN (moesin)
- APP (amyloid beta precursor protein)
- RBL2 (RB transcriptional corepressor like 2)
- PEX3 (peroxisomal biogenesis factor 3)
- TP53 (tumor protein p53)
- ALB (albumin)
- HSPA4 (heat shock protein family A (Hsp70) member 4)
- DHX9 (DExH-box helicase 9)
- EGFR (epidermal growth factor receptor)
- GRB2 (growth factor receptor bound protein 2)
- CAND1 (cullin associated and neddylation dissociated 1)
- BRCA1 (BRCA1 DNA repair associated)
- HBM (hemoglobin subunit mu)

Gene set: Coxsackievirus A12 3D protein
